Organism: Homo sapiens
Source: Harmonizome dataset GO Biological Process Annotations 2025
Set type: biological process
Association: gene-biological process associations from curated gene annotations
Measurement: association by literature curation

Genes (10):
WT1 MDK WNT11 INSM1 SALL1 DKK3 STRA6 WNT4 NR0B1 NF1

Gene list: adrenal gland development
The process whose specific outcome is the progression of the adrenal gland over time, from its formation to the mature structure. This gland can either be a discrete structure located bilaterally above each kidney, or a cluster of cells in the head kidney that perform the functions of the adrenal gland. In either case, this organ consists of two cells types, aminergic chromaffin cells and steroidogenic cortical cells. (Gene Ontology, GO_0030325)
Link: http://amigo.geneontology.org/amigo/term/GO:0030325
